GO term: sperm head
Species: Danio rerio
Database: Gene Ontology annotations
Description: The part of the late spermatid or spermatozoon that contains the nucleus and acrosome.
Identifier: GO:0061827
Parent terms: is a cellular anatomical structure
Aspect: cellular component
Evidence codes: IDA direct assay

Genes annotated directly (1):
- hcnl1 (hyperpolarization activated cyclic nucleotide-gated potassium channel-like 1): is active in, IDA PMID:32467169
